# GTF2F1 (general transcription factor IIF subunit 1)

Organism: Homo sapiens
Source: ChIP-Atlas target genes
Method: ChIP-seq peaks within 1 kb of the transcription start site, averaged over public experiments; at most 1,000 genes are listed

Genes ranked by mean peak score (1000):
WDR74, SIRT4, OAZ1, TTI2, SRSF6, PRDX1, H2AX, HERPUD1, POLDIP3, H1-4, RPLP1, RPS12, UBE2S, RPS3A, H1-2, SFPQ, C12orf57, BRD2, SKP1, RPL3, SRSF2, MFSD11, TUFT1, TUBB4B, MRPS18B,
RPLP0, H4C11, IER5, SRSF7, H4C15, H4C14, EIF4A2, BTG1, C19orf48P, HNRNPH1, H4C12, SAR1B, CSKMT, C11orf98, H2AC19, H2AC18, MTHFD2, EEF1A1, RPS6, ZNFX1, FUS, TOB1, RPL36, SRSF3, H3C15,
H3C14, DNAJA1, APTX, MKNK2, ZBTB4, POLR2A, RCC1, NXF1, P4HA1, H4C3, RPL5, RPL13, SOD1, H3-3B, H2BC12, H2AC12, RPL12, LRSAM1, H2BC11, H2AC11, POLR3D, LRP6, MRPL39, LEMD2, AMD1,
PABPC1, DNAJB4, TUBA1C, MAT2A, RPS3, UBC, ADARB1, PBLD, HNRNPH3, ZBTB37, GAPDH, ID1, AFF1, TPI1, H3C2, HSP90AB1, RPL10, PARP2, EIF1, ARL6IP1, FOS, GTF3C3, EGR1, MCL1, USP31,
ATF4, POLR2J3, NR1H3, ACP2, PABPC4, RHOB, TRA2A, MNAT1, NABP1, NFKBIZ, CXXC1, FAM53C, CDC25C, PSMD5, RPL13A, CIRBP, BMS1, RPS19, DENR, MTRNR2L2, RPS27, FTL, GTF2H2C, HSPA5, CSRNP2,
H2BC4, H2AC6, H2BC21, H2AC20, NPAS4, H3C4, PPIA, PNP, CTNNB1, TMEM242, ZFP37, H2AC21, GTF2H2C_2, CALM2, NPM1, RPS5, TOR1A, EIF2D, H2BC7, H2AC7, ID2, RPL37, ARFGEF2, JUNB, ZNF615,
GTF2H2, SLC38A2, DUSP1, RPL10A, DDX5, MTRFR, RPL22L1, NKIRAS1, RPL15, RPL27A, NRDC, RPL31, TAF15, MTRNR2L8, IFRD1, SLC3A2, METTL3, RPS8, H4C2, HMGCS1, KRT18, CCNL1, COMMD1, H4C5, H2BC17,
H2AC17, INTS6, H2BC26, H2AC25, C1orf174, RPS15A, ZNF484, ICE2, PLEKHM3, ZNF649, HEXIM1, TUBA1B, B2M, RPS10-NUDT3, RPS10, DDX1, MRPL58, ZNF124, PTMA, TRIP4, EEF2, TFRC, SLC30A6, HNRNPA1, CBX5,
RPL23, RPS20, ACTB, PNRC2, TXNDC15, TOP3B, CDK12, TRDMT1, CCT4, STX16, CCDC124, ANP32E, CALM1, RPS27A, CLHC1, TRA2B, NAPEPLD, HNRNPA2B1, CBX3, CALR, CITED2, ATF3, HSPA1B, H1-10, ATP5MF-PTCD1,
ATP5MF, SLC25A32, DCAF13, TGOLN2, NDUFAF1, RPS2, GADD45B, CCNC, RPL24, JPT1, NUFIP2, DDX39B, TSEN15, RPL18A, RPL23A, RPS7, FTH1, RPL37A, H4C4, LRRC37A3, PTBP1, H3C1, AP3S2, NUP214, THRB,
SAV1, UQCRH, LRRC41, DDIT4, BAX, MATR3, KLF6, RIMOC1, GTF3C5, ZNF143, ARL15, MTF2, DNAJB1, EIF4G2, HNRNPC, RPS23, ATP6AP1L, TRAF7, EIF4A1, PEX3, ADAT2, HMGA1, TENT5C, RPL11, H4C8,
RPL8, WASHC2C, RRM2, NASP, ACSL3, MRPL40, HIRA, HEXIM2, NELFA, ERCC6L2, MCU, TAF1D, BKGD, GDF15, RPS11, RAD54L2, HSPA8, VPS35L, HNRNPAB, SGK1, RPS16, XPO6, RBM25, RPS28, NDUFA7,
YWHAQ, IER5L, KLHL12, NDUFC2-KCTD14, NDUFC2, VPS52, RPS18, OSGEP, APEX1, RAB7A, TAF7, CCNG1, NOP53, KANSL2, COPS4, MITD1, H3C13, DPY19L4, RPL29, RBM15, KIF15, KIAA1143, NUP54, DDX50, YWHAE,
BCLAF1, GLUL, RPS4X, NET1, NME1-NME2, NME1, VAMP1, TSLIG3B, ZC3H6, RPL17-C18orf32, RPL17, SNRPB, RNF6, RPS15, RPL28, BAIAP2, ZWILCH, RPL4, CETN3, SLC20A1, KAT6A, EIF4A3, PRKCSH, ODAD3, SLX4IP,
ZCWPW1, MEPCE, H2AZ1, FAM133B, SRSF1, WASHC2A, TADA1, MBTPS2, STX18, IER3, ZNF770, SPTAN1, BZW2, ANKMY2, RBM12, CPNE1, TMEM41A, RPS24, ALG1, ENO1, SEPTIN7, TOB2, RPSA, TATDN3, NSL1,
RPL19, RPS14, DCP1A, GTF2B, AZIN1, RPL35, ARPC5L, CHEK1, STXBP3, MED23, EEF1AKMT4-ECE2, EEF1AKMT4, ALG3, XBP1, MT1X, PCIF1, GTF3C6, MPHOSPH10, MCEE, DCAF8, NR3C1, NUF2, TNFSF9, MRPS35, CSDE1,
RNF19B, INTS12, GSTCD, ILF3, ATAD2, NOL11, RGPD2, RGPD1, ZNF350, KANSL3, DDX3X, HEXA, CSE1L, TTC32, RPL7A, MED22, FRA10AC1, KCNK5, KCTD5, MRPL21, IGHMBP2, SLC24A1, INTS14, PRKAG1, CLTC,
PPP1R8, NOTCH2NLC, THUMPD3, VPS25, KNTC1, ACBD6, JUN, CSNK1A1, MYLIP, ELF3, TSPAN10, NPLOC4, RPL38, RETSAT, E2F3, TRIM28, POR, TACO1, EEF1G, TBC1D17, AKT1S1, ANAPC5, VPS33A, CCDC174, PPM1D,
NDUFS7, ATP6V1G1, CPPED1, NACA, DCAF10, TMSB4X, ZNF585A, JUND, ZNF574, NGRN, SLC39A10, RPS26, CDKL3, PIK3R3, GEMIN7, PCBP2, RC3H2, USP32, CYCS, CCN2, ZBED5, AGK, THADA, RPL14, NDUFS3,
MARCHF7, KBTBD4, STMP1, NSFL1C, DVL2, TMEM267, HNRNPDL, EMC2, DOHH, NUP42, MRPL27, EME1, S100A13, LOC389831, ZFAND5, SF3B3, RINT1, PKM, COG4, AMOTL2, ATXN7L2, ATP5F1B, STXBP4, COX11, RPL32,
TATDN1, PLD3, NDUFB9, C19orf47, UBE2B, MRPL48, H3C10, ZMPSTE24, STRIP1, DYNC2I2, TMEM18, ACYP2, GARS1, RNF220, MTIF2, UBAP2, H2BC18, SMN2, SMN1, TEFM, DPY30, TPGS1, POLG, DRG2, MAN2C1,
TIGD5, EEF1D, SLX9, DYNLL1, GADD45A, HSP90AA1, MMADHC, ENOPH1, RPS13, DYNLT2, GNB2, ERMARD, FASTKD4, H2BC8, H2AC8, TTC4, HSPA9, FEM1B, C8orf33, ZNF248, NOTCH2NLA, SMG5, SUB1, LATS1, MORF4L1,
RPL21, H4C9, STYXL1, POLR3E, RPL6, SHLD1, MRPL44, LUC7L2, TMBIM6, MTRNR2L9, SF3A3, FSCN1, QRICH1, CCDC88A, RAB5A, EFHB, BPHL, CCN1, RBM34, RRP15, TMSB10, AARS2, MPDU1, LOC100996842, RBM14-RBM4,
RBM14, PFKFB3, DMAP1, PICALM, RACK1, PYURF, PIGY, HERC3, SUPT7L, SLC4A1AP, KHDC4, RPS27L, CSNK1G3, PPP4R3A, TOMM22, RPL36A-HNRNPH2, RPL36A, BTK, ZNF621, GART, ERRFI1, USP42, HSPB1, DHRS2, MDM4,
XTBD1, CWC25, H4C1, SLC33A1, NUP133, CHTOP, WSB1, SZRD1, COPS7B, NUDT1, MRM2, ZSCAN25, NDUFA12, PACSIN2, CCDC167, SSBP1, COQ9, CIAPIN1, CCT7, NCOA3, BBS1, TANK, UBE2D3, ID3, KDM1A,
RPL22, GTF2A1, H2BC15, H2AC15, LRPPRC, FBXO38, LSM8, KAT5, TOR1AIP1, NMNAT1, LZIC, LUC7L3, BCL2L13, TRIAP1, NUP188, DOLK, LZTR1, HUS1, BRIX1, TBC1D19, COA1, SUPV3L1, EIF3A, MRPL1, PSMD6,
TAS1R1, NOL9, APLP2, NSUN4, RNPS1, TMEM68, TGS1, MRPS7, GGA3, MRPL16, RBBP5, H1-3, SLC35A3, AAR2, MRPS33, ATP6V1H, ZNF391, MRTO4, EMC1, RPLP2, GET4, AKR1A1, FBXO31, ZFP36L1, TMA16,
SUGCT, MPLKIP, PRPF38B, IFT56, CCNT1, SRCAP, LOC730183, C17orf75, IPO7, TARDBP, USP48, ZNF207, RPL9, LIAS, SLC25A4, RBMX, SOD2, GRPEL2, COMMD2, NFYC, CCT8, TRMT61B, TSC1, GFI1B, SFSWAP,
U2SURP, SNRPE, SRRT, RPTOR, MAPK6, KRT19, RUVBL1, SRSF10, RSL1D1, EPC1, NOL7, SCAND1, UBE2L3, WARS2, ADPRS, SNX5, MGME1, UQCC6, TRIM25, TRUB2, RPL7, RDH10, COQ4, VCL, ZNF830,
CCT6B, DUS2, DDX28, TMEM222, SRSF5, COMMD4, NOCT, RPS29, ANKRD13C, SDE2, TUBD1, RPS6KB1, NUDCD3, ANKRD17, PLK3, COX18, COA6, CCDC59, ZCCHC4, MAK16, CLK1, PHLDA1, MYL12A, UGDH, XPC,
LSM3, CASC3, SGO1, USE1, TTC17, RPL41, TRIB1, DDX6, POLR2J2, ARRDC3, SNRNP70, INTS5, TAF12, SNRPD1, PMAIP1, HNRNPR, H2BC13, H2AC13, TUBGCP3, LIN9, FAM227B, DTWD1, GTF2H3, EIF2B1, ZNF148,
NDUFAF3, ETFA, DALRD3, SLC25A6, RANBP2, SKA3, MRPL57, SESN2, KATNBL1, C2orf42, COMT, GBA1, MKRN2, ZNF292, SDHC, BLOC1S6, SEC22B, BTBD10, MRPL3, NTMT1, ORC5, CDK5RAP2, WDR75, SELENOH, TNPO1,
RNF227, PDCD6IP, TUT1, SDCBP, HERC1, CEP350, SDC4, BAGE4, BAGE3, BAGE, RPL26L1, SLC16A1, PPIH, ARL14EP, DDX19B, MYH7B, GSS, PCNA, PPM1G, UMPS, TOM1L2, SELENOT, DRC3, AHCY, OAT,
RFX3, BRWD1, FARSA, CTSC, SLC1A5, SERBP1, MED15, NCOA7, FAM149B1, ECD, ATP5MC2, EEFSEC, SMARCD2, EIF3D, EHD1, ANKRD36C, ZNG1E, SPHK2, RPL18, PRAME, HMGB1, STIP1, CPSF1, TK1, KNSTRN,
NSRP1, WDR4, UBE2Z, SIRT1, TMEM138, CYB561A3, MTMR2, IPO4, PPP6R1, CCAR1, SQSTM1, XKR9, LACTB2, AARS1, SFT2D3, EIF1AD, BANF1, NOB1, DGAT1, ST7L, PPP1R15A, EIF3E, CAPZA1, ATP5PO, TVP23B,
PPP4R3B, APPBP2, WDR33, NOTCH2, HNRNPD, ANKFY1, NDUFS2, ZC3H12A, TXNIP, SEC11A, RPL27, FOXJ3, SUMF1, H4C16, DRC9, CEBPZ, WASHC5, TMEM209, NSMCE2, NME6, ETS2, NEK4, IARS1, RPL26, PIGO,
GORASP2, DDX46, AKR1C1, NANP, MLH1, EPM2AIP1, IREB2, NBN, RBM28, SEC31A, MAF1, CD55, ZBTB45, KMT2D, ZZZ3, UBB, MCOLN1, CCDC80, GPRC5A, PARK7, HACD2, RAB11A, GTF2IRD2B, ZNF92, RITA1,
DNTTIP2, DDX54, RABGGTB, SREK1, WDR43, TOMM5, ASXL1, DSTYK, RRN3, ZNF397, PAFAH2, WDR1, LSR, RTEL1, MFF, ERN1, NRF1, EIF5, AHCTF1, TMEM71, PSMD3, PHF20L1, MAGOHB, KLHL20, BPTF,
WDR70, QTRT1, MAP1LC3B, RAF1, TIGD1, EIF4E2, BTF3, REXO5, ERI2, RPL39, MACO1, CLNS1A, ARMC1, DPH5, DNAJC16, KIAA1586, DR1, POLR2J, GABPB1, LDHA, LAMTOR5, ADK, AQR, THAP7, PTDSS1,
MTERF3, OTUD7B, INO80C, EIF4B, CKS2, HPS5, GTF2H1, MAPK1, TIPIN, SLC25A16, TEX14, RAD51C, VPS29, RAD9B, HNRNPA3, ZNF518A, REXO4, YWHAH, TUBGCP5, PSMD12, KMT2E, RTL10, PSMD8, NRL, MXD1
